# response to electrical stimulus involved in regulation of muscle adaptation (GO:0014878)

Organism: Rattus norvegicus
Source: miEAA, GO Annotations indirect mature

microRNAs (2):
- rno-miR-23a-3p
- rno-miR-27a-3p
